microRNA set: metal ion binding
Species: Mus musculus
Database: miEAA, miRPathDB GO Molecular function mature

microRNAs (3):
- mmu-miR-7650-3p
- mmu-miR-1960
- mmu-miR-1191b-3p
